Organism: Mus musculus
Source: miEAA, GO Annotations indirect mature

microRNAs (1):
- mmu-miR-182-5p

microRNA set: positive regulation of tongue muscle cell differentiation (GO:2001037)
